3,4-dihydroxy-2-butanone-4-phosphate synthase activity
Nakaseomyces glabratus CBS 138, Gene Ontology annotations

Catalysis of the reaction: D-ribulose 5-phosphate = (2S)-2-hydroxy-3-oxobutyl phosphate + formate + H+.

Identifier: GO:0008686
Parent terms: is a carbon-carbon lyase activity
Aspect: molecular function
Evidence codes: IEA electronic annotation

Genes annotated directly (1):
- RIB3 (3,4-dihydroxy-2-butanone-4-phosphate synthase RIB3): enables, IEA
